Transcription factor: ZNF454 (zinc finger protein 454)
Species: Homo sapiens
Database: ChEA3 tissue library, innate immunity
Content: genes co-expressed with the factor in samples of this tissue

Co-expressed genes (300):
RP11-318G8.2, RP11-193H5.8, TMSB10P1, PLGLB2, INSC, SPATA3, RP11-402P6.15, PLGLB1, RPL7AP2, RPL12P29, RP11-111F5.2, SLC4A9, TNPO1P1, ZNF813, EVX2, RP11-60E8.3, ACTG1P22, DEFB135, H1-9P, AC002519.6, RP11-645C24.6, RP11-98D18.7, RP11-147L13.7, CTD-2036J7.1, HMGB1P9,
RPEP4, USP17L23, RP11-793H4.1, USP17L7, ZNF807P, MT1P3, CTD-3233P19.8, AC005776.1, SUSD5, RP11-1212A22.7, RP11-391L3.5, AC098831.4, KLHL31, AC074338.4, GPR18, RPEL1, RP11-763B22.7, RP11-67P15.1, RPS4XP9, ERMARD, SHISA8, OACYLP, RP11-342M3.2, TRIM60P18, PCDHGA7,
SGCA, PFN1P3, RP11-190C22.1, AC002075.4, RP3-370M22.8, TACR1, DAAM2, IFNWP2, AC108938.5, EIF3LP2, JMJD7-PLA2G4B, EFHC2, RPL23AP3, BRI3BPP1, RP11-420K14.6, BMS1P16, HSFY1, RP3-399J4.4, IGHV3-53, ABCB11, HMCN2, MESP1, RP11-295B17.6, POU5F2, RP11-539G18.1,
RP11-927P21.7, NPM1P34, FTLP6, ZNF75D, CTD-3145H4.1, DHFR2, SPAAR, SELE, SDR16C6P, AKR1B10P2, FBXL4, TEKT3, P2RX5, UGT1A7, RP11-311P8.2, SLC35C1, AC009487.6, FAM163A, ZNF587P1, DUX4L37, ITPRID1, RPL7P44, RP11-680E19.1, CASQ2, TMPRSS11BNL,
PNLIPP1, RPL21P39, UGT2B7, PDK2, RPL23AP2, ZNF468, USP17L2, KATNB1, CCDC73, ULK4P2, FGF22, FBXO40, ZFP37, ELMOD3, TSSK3, FRMPD3, RP11-219A15.1, AC063976.7, IGHV1-24, CFAP299, RPL7AP30, RPL21P33, NTN5, FTLP10, B3GLCT,
CCDC141, HTR3B, YBX1P10, USP26, RPL5P3, GRM7, AP4B1, RP11-692N5.2, DPH6, RP11-367G18.2, RP11-687F6.4, SLC25A26, BP-21201H5.1, AC013474.4, AKAP19, CROCCP2, RPS11P5, DUX4L50, RPL9P7, BRAT1, SCML4, SLC41A3, RP3-393P12.1, VWA7, TOE1,
RPL10P3, ZNF662, LYPD6B, EEF1A1P3, AP1G2, CD79B, AC107081.1, CTSE, SMARCAL1, C1orf210, RP11-848G14.2, AC009967.3, TSSK2, PRMT8, ASMT, RC3H2, IGHG1, ZNF215, BARX2, TTC27, RP11-351I24.3, IMPG2, RP4-635E18.9, FTOP1, MTND4P30,
CCDC192, RP13-93L13.2, SLC1A1, CCDC81, RPL21P122, SSPN, ST6GAL1, RP11-1305N21.3, RAD9B, AC006386.1, AC012005.1, DHRS12, CEP57L1, IL16, KIAA1755, CELA2A, PFN1P2, LMNTD1, PFN1P8, RPL21P7, PTPRB, RP5-1000K24.2, MYPN, NR2C1, TMEM154,
PALS2, TAS2R4, RHOXF2, EDRF1, PAEP, DENND6A, SLC22A9, TRBJ2-7, MCCC2, RP11-889L3.1, AGBL1, RP11-177B4.1, WSCD2, TEFM, TMPRSS11B, ST8SIA6, RSPH10B2, ABHD12B, MIA2, AL513412.1, RAB36, RP11-927P21.5, NIF3L1, RP11-849H4.2, PON1,
NDUFAF6, CLDN10, RSPH10B, RP11-804M7.1, CHIAP2, DMGDH, WDSUB1, SLC26A8, RP11-104C4.6, SULT1E1, AC092638.2, OR10G3, CYCSP48, RP13-483F6.2, RP11-758G22.1, AC092106.2, METTL24, RP11-51L5.3, RP11-133L14.2, CYCSP1, ATP6V1G1P6, RP11-497J7.2, TXNL1P1, CYCSP38, CTD-2301A4.1,
RP1-138B7.4, CYCSP27, RP1-19N1.1, ARF4P4, MTND4LP5, RP11-613G13.1, ADIPOR1P2, TMEM40, ERVMER34-1, SPAG11B, AC019109.1, FCF1P5, BEND7, SEPTIN12, RP1-128O3.5, RP11-509P12.1, RP11-118D22.3, GPR142, GOLGA2P11, DNAJC28, RP11-493E3.1, PKMP3, AC096775.2, CYP2B6, AC093698.1,
PGPEP1L, TMEM210, SACK1C, RP11-291L19.1, PDCD2, RP11-404K5.1, RP11-566K19.12, KANSL3, RPL34P1, CH17-39B16.2, TMEM239, RP11-422P24.9, RP11-697E2.9, CHMP4C, NPM1P41, RPL22P11, CPB1, RPS4XP15, PGAM1P12, BTN2A2, AC012066.1, RP11-804H8.5, CFAP418, GALNTL5, CLLU1
